Curated Gene Ontology annotations of one organism
Evidence codes: EXP inferred from experiment; IDA direct assay

extracellular region (cellular component, GO:0005576)
- phaZ (Polyhydroxybutyrate depolymerase): located in, EXP PMID:1929416
- FAEB (Feruloyl esterase B): located in, IDA PMID:11082184

cell wall macromolecule catabolic process (biological process, GO:0016998)
- FAEB: involved in, IDA PMID:11082184

pectin catabolic process (biological process, GO:0045490)
- FAEB: involved in, IDA PMID:1108218

xylan catabolic process (biological process, GO:0045493)
- FAEB: involved in, IDA PMID:1108218

cellulose binding (molecular function, GO:0030248)
- FAEB: enables, IDA PMID:11082184

feruloyl esterase activity (molecular function, GO:0030600)
- FAEB: enables, IDA PMID:11082184

poly(3-hydroxybutyrate) depolymerase activity (molecular function, GO:0050526)
- phaZ: enables, EXP PMID:1929416

Organism: Talaromyces funiculosus
